Disease: Sarcoplasmic Body Myopathy
Species: Rattus norvegicus
Database: Rat Genome Database disease ontology annotations
Description: An autosomal dominant disorder characterized by adult-onset muscle weakness affecting the proximal and distal muscles. Caused by heterozygous mutation in the MB gene on chromosome 22q11.
Identifier: DOID:9007848
Synonyms: myoglobinopathy; MYOSB
Parent terms: is a myopathy
Evidence codes: ISO sequence orthology

Genes annotated directly (1):
- Mb (myoglobin): ISO from OMIM; ISO from ClinVar PMID:25741868
